Phenotype: resistance to chemicals: normal (rhodamine 6G)
Species: Saccharomyces cerevisiae S288C
Database: Saccharomyces Genome Database phenotype annotations
Parent terms: is a resistance to chemicals: normal

Genes whose perturbation gives this phenotype (32):
- UPC2 (Upc2p): null, systematic mutation set PMID:11943786
- YLR278C (uncharacterized protein): null, systematic mutation set PMID:11943786
- PUL4 (Pul4p): null, systematic mutation set PMID:11943786
- WAR1 (War1p): null, systematic mutation set PMID:11943786
- EDS1 (Eds1p): null, systematic mutation set PMID:11943786
- SEF1 (Sef1p): null, systematic mutation set PMID:11943786
- ECM22 (Ecm22p): null, systematic mutation set PMID:11943786
- ERT1 (Ert1p): null, systematic mutation set PMID:11943786
- YRR1 (Yrr1p): null, systematic mutation set PMID:11943786
- TOG1 (Tog1p): null, systematic mutation set PMID:11943786
- STB4 (Stb4p): null, systematic mutation set PMID:11943786
- SIP4 (Sip4p): null, systematic mutation set PMID:11943786
- TBS1 (Tbs1p): null, systematic mutation set PMID:11943786
- YLL054C (uncharacterized protein): null, systematic mutation set PMID:11943786
- GSM1 (Zn(II)2Cys6 transcription factor GSM1): null, systematic mutation set PMID:11943786
- RDS2 (gluconeogenesis transcription factor RDS2): null, systematic mutation set PMID:11943786
- PDR8 (Pdr8p): null, systematic mutation set PMID:11943786
- ZNF1 (DNA-binding domain containing protein): null, systematic mutation set PMID:11943786
- OAF3 (Oaf3p): null, systematic mutation set PMID:11943786
- ASG1 (Asg1p): null, systematic mutation set PMID:11943786
- YPR196W (putative maltose-responsive transcription factor): null, systematic mutation set PMID:11943786
- URC2 (Urc2p): null, systematic mutation set PMID:11943786
- HAL9 (Hal9p): null, systematic mutation set PMID:11943786
- ARO80 (Aro80p): null, systematic mutation set PMID:11943786
- YKL222C (uncharacterized protein): null, systematic mutation set PMID:11943786
- STB5 (Stb5p): null, systematic mutation set PMID:11943786
- RDS1 (Rds1p): null, systematic mutation set PMID:11943786
- THI2 (Thi2p): null, systematic mutation set PMID:11943786
- RDR1 (Rdr1p): null, systematic mutation set PMID:11943786
- YRM1 (Yrm1p): null, systematic mutation set PMID:11943786
- YJL206C (uncharacterized protein): null, systematic mutation set PMID:11943786
- RDS3 (U2 snRNP complex subunit RDS3): null, systematic mutation set PMID:11943786
